microRNA set: GO0042168 heme metabolic process
Species: Mus musculus
Database: miEAA, miRWalk GO mature

microRNAs (2):
mmu-miR-122-5p mmu-miR-24-3p
